# Hypotension

Organism: Mus musculus
Source: Rat Genome Database disease ontology annotations
Evidence codes: IMP mutant phenotype; ISO sequence orthology

Abnormally low BLOOD PRESSURE that can result in inadequate blood flow to the brain and other vital organs. Common symptom is DIZZINESS but greater negative impacts on the body occur when there is prolonged depravation of oxygen and nutrients.

Genes annotated directly (73):
- Aaas (achalasia, adrenocortical insufficiency, alacrimia): ISO from ClinVar PMID:11159947
- Ace (angiotensin I converting enzyme): ISO from CTD PMID:3544871
- Adk (adenosine kinase): ISO PMID:9435554
- Adora1 (adenosine A1 receptor): ISO from CTD PMID:15641640
- Adora2a (adenosine A2a receptor): ISO from CTD PMID:15641640
- Adra1a (adrenergic receptor, alpha 1a): ISO PMID:12433595
- Adra1b (adrenergic receptor, alpha 1b): ISO from CTD PMID:11278430
- Adra2a (adrenergic receptor, alpha 2a): ISO from CTD PMID:16595736
- Agt (angiotensinogen): IMP PMID:9466969; ISO from CTD PMID:30634441
- Akr1c6 (aldo-keto reductase family 1, member C6): ISO from ClinVar PMID:28492532
- Alb (albumin): ISO from CTD PMID:11229087
- Apln (apelin): ISO from CTD PMID:30634441
- Avp (arginine vasopressin): ISO from CTD PMID:11171655
- Bdkrb2 (bradykinin receptor, beta 2): ISO from CTD PMID:1334354; ISO PMID:9039147
- Bnc2 (basonuclin zinc finger protein 2): ISO from ClinVar PMID:25741868
- Cat (catalase): ISO from CTD PMID:15612528
- Cnr1 (cannabinoid receptor 1): ISO PMID:19295473; ISO from CTD PMID:9888857
- Crh (corticotropin releasing hormone): ISO from CTD PMID:1320258
- Crhr2 (corticotropin releasing hormone receptor 2): ISO PMID:11036160
- Ctf1 (cardiotrophin 1): ISO from CTD PMID:11304496
- Dbh (dopamine beta hydroxylase): IMP PMID:12969876
- Drd1 (dopamine receptor D1): ISO from CTD PMID:12946566
- Drd2 (dopamine receptor D2): ISO from CTD PMID:10626749
- Edn1 (endothelin 1): IMP PMID:20516397; ISO from CTD PMID:10399635
- Edn2 (endothelin 2): ISO from CTD PMID:1309933
- Edn3 (endothelin 3): ISO from CTD PMID:1309933
- Fgf1 (fibroblast growth factor 1): ISO from CTD PMID:9233905
- Gcg (glucagon): ISO from CTD PMID:3277781
- Gria1 (glutamate receptor, ionotropic, AMPA1 (alpha 1)): ISO from CTD PMID:18639534
- Grin2b (glutamate receptor, ionotropic, NMDA2B (epsilon 2)): ISO from CTD PMID:18639534
- Gstm1 (glutathione S-transferase, mu 1): ISO PMID:15942020
- Hesx1 (homeobox gene expressed in ES cells): ISO from ClinVar PMID:19093031
- Hrh1 (histamine receptor H1): ISO from CTD PMID:2105067
- Htr1b (5-hydroxytryptamine (serotonin) receptor 1B): ISO from CTD PMID:9109356
- Htr1d (5-hydroxytryptamine (serotonin) receptor 1D): ISO from CTD PMID:9109356
- Ifng (interferon gamma): ISO from CTD PMID:3091246
- Il1a (interleukin 1 alpha): ISO from CTD PMID:15384034
- Il1b (interleukin 1 beta): ISO from CTD PMID:15384034
- Il2 (interleukin 2): ISO from CTD PMID:8635092
- Il6 (interleukin 6): ISO from CTD PMID:15217654
- Ins2 (insulin II): ISO from CTD PMID:1324617
- Kng1 (kininogen 1): ISO from CTD PMID:10805402
- Ltf (lactotransferrin): ISO from CTD PMID:14563657
- Maoa (monoamine oxidase A): ISO from CTD PMID:11834493
- Maob (monoamine oxidase B): ISO from CTD PMID:11834493
- Nisch (nischarin): ISO from CTD PMID:11486246
- Nppa (natriuretic peptide type A): ISO from CTD PMID:2951327
- Nppb (natriuretic peptide type B): ISO from CTD PMID:20339970
- Oxt (oxytocin): ISO from CTD PMID:11171655
- Pdyn (prodynorphin): ISO from CTD PMID:1676337
- Plat (plasminogen activator, tissue): ISO from CTD PMID:1492007
- Plau (plasminogen activator, urokinase): ISO from CTD PMID:10392865
- Plcd1 (phospholipase C, delta 1): susceptibility, ISO PMID:1358065
- Pnoc (prepronociceptin): ISO from CTD PMID:10794074
- Pomc (pro-opiomelanocortin-alpha): ISO from CTD PMID:1676337
- Por (cytochrome p450 oxidoreductase): ISO PMID:15942020
- Prl (prolactin): ISO from CTD PMID:6350720
- Ptafr (platelet-activating factor receptor): treatment, ISO PMID:3011900
- Ptger4 (prostaglandin E receptor 4 (subtype EP4)): ISO PMID:15201706
- Ren1 (renin 1 structural): ISO from CTD PMID:11171655
- S100b (S100 protein, beta polypeptide, neural): ISO PMID:17944636
- Scnn1g (sodium channel, nonvoltage-gated 1 gamma): ISO from CTD PMID:11463765
- Slc9a3 (solute carrier family 9 (sodium/hydrogen exchanger), member 3): ISO from CTD PMID:26564064
- Sod1 (superoxide dismutase 1, soluble): ISO from CTD PMID:9024144
- Spop (speckle-type BTB/POZ protein): ISO from ClinVar PMID:25741868
- Sult1a1 (sulfotransferase family 1A, phenol-preferring, member 1): ISO PMID:15942020
- Tac1 (tachykinin 1): ISO PMID:18337316; ISO from CTD PMID:20138590
- Tacr1 (tachykinin receptor 1): ISO PMID:18337316; ISO PMID:19261870
- Tacr3 (tachykinin receptor 3): ISO PMID:18650316
- Tnf (tumor necrosis factor): ISO from CTD PMID:10379864
- Ucn (urocortin): ISO from CTD PMID:10213916
- Vip (vasoactive intestinal polypeptide): ISO from CTD PMID:9881641
- Xdh (xanthine dehydrogenase): ISO PMID:9895379

Further genes annotated to more specific terms (11):
Abcb1a, Col4a1, Cyb561, Gnas, Gnb3, Hspa5, Mapt, mt-Nd2, Oprd1, Oprm1, Vcp

Identifier: DOID:9006024
Synonyms: Low Blood Pressure; Vascular Hypotension
Parent terms: is a artery disease
Child terms with annotated genes: Shy-Drager Syndrome (2); Orthostatic Hypotension (11)
